microRNA set: VSIG10
Species: Homo sapiens
Database: miEAA, NPInter mature

microRNAs (30):
hsa-miR-1208, hsa-miR-1265, hsa-miR-1267, hsa-miR-1271-5p, hsa-miR-137-3p, hsa-miR-148a-3p, hsa-miR-148b-3p, hsa-miR-152-3p, hsa-miR-19b-1-5p, hsa-miR-19b-2-5p, hsa-miR-203a-3p, hsa-miR-218-1-3p, hsa-miR-297, hsa-miR-29a-3p, hsa-miR-3149, hsa-miR-3200-3p, hsa-miR-369-3p, hsa-miR-425-3p, hsa-miR-4263, hsa-miR-4264, hsa-miR-491-3p, hsa-miR-545-3p, hsa-miR-548p, hsa-miR-575, hsa-miR-580-3p,
hsa-miR-581, hsa-miR-628-3p, hsa-miR-636, hsa-miR-655-3p, hsa-miR-96-3p
